Cell type: Hematopoietic cell, Breast, Breast Cancer
Species: Homo sapiens
Database: CellMarker 2.0
Cell Ontology: CL:0000988
Papers: Cancer-associated fibroblast heterogeneity in axillary lymph nodes drives metastases in breast cancer through complementary mechanisms. Nature communications 2020 (PMID 31964880) | Single-cell transcriptomics reveal the heterogeneity and dynamic of cancer stem-like cells during breast tumor progression. Cell death & disease 2021 (PMID 34675206)
Tissue: Breast
Condition: Breast Cancer

Marker genes (2):
- PTPRC (protein tyrosine phosphatase receptor type C): reported as CD45; experiment (PMID 31964880, 34675206)
- PDGFRB (platelet derived growth factor receptor beta): experiment (PMID 34675206)
